# positive regulation of mesenchymal cell proliferation

Organism: Danio rerio
Source: Gene Ontology annotations
Aspect: biological process
Evidence codes: IMP mutant phenotype

The process of activating or increasing the rate or extent of mesenchymal cell proliferation. Mesenchymal cells are loosely organized embryonic cells.

Genes annotated directly (1):
- barx1 (BARX homeobox 1): acts upstream of or within, IMP PMID:18590717

Identifier: GO:0002053
Synonyms: up regulation of mesenchymal cell proliferation; up-regulation of mesenchymal cell proliferation; upregulation of mesenchymal cell proliferation
Parent terms: is a positive regulation of cell population proliferation; is a regulation of mesenchymal cell proliferation
Regulates: positively regulates mesenchymal cell proliferation
